Organism: Homo sapiens
Source: Harmonizome dataset GDSC Cell Line Gene Expression Profiles
Set type: cell line
Association: gene-cell line associations by differential expression of gene across cell lines
Measurement: gene expression by microarray

High expression (114):
- PSMC5 (proteasome 26S subunit, ATPase 5)
- GPN3 (GPN-loop GTPase 3)
- TLK2 (tousled like kinase 2)
- TACO1 (translational activator of cytochrome c oxidase I)
- ARPC3 (actin related protein 2/3 complex subunit 3)
- FTSJ3 (FtsJ RNA 2'-O-methyltransferase 3)
- POLG2 (DNA polymerase gamma 2, accessory subunit)
- SNRNP35 (small nuclear ribonucleoprotein U11/U12 subunit 35)
- DCAF7 (DDB1 and CUL4 associated factor 7)
- DDX42 (DEAD-box helicase 42)
- FICD (FIC domain protein adenylyltransferase)
- DDX5 (DEAD-box helicase 5)
- TEX2 (testis expressed 2)
- CCDC47 (coiled-coil domain containing 47)
- SART3 (spliceosome associated factor 3, U4/U6 recycling protein)
- SMARCD2 (SWI/SNF related BAF chromatin remodeling complex subunit D2)
- ADAM18 (ADAM metallopeptidase domain 18)
- EIF2B1 (eukaryotic translation initiation factor 2B subunit alpha)
- MELK (maternal embryonic leucine zipper kinase)
- ANXA7 (annexin A7)
- CSNK2B (casein kinase 2 beta)
- H2AC17 (H2A clustered histone 17)
- FGF5 (fibroblast growth factor 5)
- ATP2A2 (ATPase sarcoplasmic/endoplasmic reticulum Ca2+ transporting 2)
- PPP1CC (protein phosphatase 1 catalytic subunit gamma)
- GLTP (glycolipid transfer protein)
- CORO1C (coronin 1C)
- PHF20L1 (PHD finger protein 20 like 1)
- PPIF (peptidylprolyl isomerase F)
- NDUFB6 (NADH:ubiquinone oxidoreductase subunit B6)
- CYB561 (cytochrome b561)
- DLG5 (discs large MAGUK scaffold protein 5)
- FBXL2 (F-box and leucine rich repeat protein 2)
- ARL14 (ARF like GTPase 14)
- NELFE (negative elongation factor complex member E)
- TTC27 (tetratricopeptide repeat domain 27)
- HCG4 (HLA complex group 4)
- ZNF557 (zinc finger protein 557)
- PTPRB (protein tyrosine phosphatase receptor type B)
- ISCU (iron-sulfur cluster assembly enzyme)
- H3C10 (H3 clustered histone 10)
- VNN1 (vanin 1)
- MRPS18B (mitochondrial ribosomal protein S18B)
- DENR (density regulated re-initiation and release factor)
- TAF2 (TATA-box binding protein associated factor 2)
- PSMD12 (proteasome 26S subunit, non-ATPase 12)
- RCC1 (regulator of chromosome condensation 1)
- SMURF2 (SMAD specific E3 ubiquitin protein ligase 2)
- ABL2 (ABL proto-oncogene 2, non-receptor tyrosine kinase)
- ZNF165 (zinc finger protein 165)
- ARL6IP4 (ARF like GTPase 6 interacting protein 4)
- TRIM27 (tripartite motif containing 27)
- CTSE (cathepsin E)
- DNAJB12 (DnaJ heat shock protein family (Hsp40) member B12)
- ABCF1 (ATP binding cassette subfamily F member 1)
- EIF2S1 (eukaryotic translation initiation factor 2 subunit alpha)
- RBMS2 (RNA binding motif single stranded interacting protein 2)
- HEATR3 (HEAT repeat containing 3)
- ICAM2 (intercellular adhesion molecule 2)
- AKAP8 (A-kinase anchoring protein 8)
- TIMM9 (translocase of inner mitochondrial membrane 9)
- PSME1 (proteasome activator subunit 1)
- TYW2 (tRNA wybutosine-synthesizing protein 2)
- CNGA1 (cyclic nucleotide gated channel subunit alpha 1)
- PRMT5 (protein arginine methyltransferase 5)
- TRAPPC2L (trafficking protein particle complex subunit 2L)
- CSF2 (colony stimulating factor 2)
- TMEM177 (transmembrane protein 177)
- WASHC5 (WASH complex subunit 5)
- CXCL5 (C-X-C motif chemokine ligand 5)
- UNG (uracil DNA glycosylase)
- CCDC68 (coiled-coil domain containing 68)
- AACS (acetoacetyl-CoA synthetase)
- TANC2 (tetratricopeptide repeat, ankyrin repeat and coiled-coil containing 2)
- TRPV4 (transient receptor potential cation channel subfamily V member 4)
- PADI1 (peptidyl arginine deiminase 1)
- OTUD4 (OTU deubiquitinase 4)
- PODXL (podocalyxin like)
- BLZF1 (basic leucine zipper nuclear factor 1)
- RAD50 (RAD50 double strand break repair protein)
- NOL11 (nucleolar protein 11)
- ATP6V0A2 (ATPase H+ transporting V0 subunit a2)
- PRMT3 (protein arginine methyltransferase 3)
- ENOSF1 (enolase superfamily member 1)
- TOPORS (TOP1 binding arginine/serine rich protein, E3 ubiquitin ligase)
- MLH3 (mutL homolog 3)
- PRSS1 (serine protease 1)
- GTF2B (general transcription factor IIB)
- LDLR (low density lipoprotein receptor)
- PALB2 (partner and localizer of BRCA2)
- MAP3K5 (mitogen-activated protein kinase kinase kinase 5)
- TMEM126B (transmembrane protein 126B)
- ESM1 (endothelial cell specific molecule 1)
- DNAJC1 (DnaJ heat shock protein family (Hsp40) member C1)
- VPS37B (VPS37B subunit of ESCRT-I)
- SBNO1 (strawberry notch homolog 1)
- NR1D2 (nuclear receptor subfamily 1 group D member 2)
- MUC16 (mucin 16, cell surface associated)
- ERBIN (erbb2 interacting protein)
- NGDN (neuroguidin)
- SH2D3A (SH2 domain containing 3A)
- GIT2 (GIT ArfGAP 2)
- FTSJ1 (FtsJ RNA 2'-O-methyltransferase 1)
- ZSCAN9 (zinc finger and SCAN domain containing 9)
- SLC44A4 (solute carrier family 44 member 4)
- LRRC8E (leucine rich repeat containing 8 VRAC subunit E)
- SH3GLB2 (SH3 domain containing GRB2 like, endophilin B2)
- CREBZF (CREB/ATF bZIP transcription factor)
- TMED2 (transmembrane p24 trafficking protein 2)
- XPO4 (exportin 4)
- ADK (adenosine kinase)
- GTF2H1 (general transcription factor IIH subunit 1)
- SLC25A23 (solute carrier family 25 member 23)
- GOLGA7 (golgin A7)

Low expression (194):
CNPY3 ARRB2 JMJD6 PWWP2A APAF1 TSSK2 KCTD2 TBCB RAB4B HIBADH JPH3 PLN TAF11 SALL1 BPHL ABCB6 PLD3 HHLA2 KRT9 IRAK4 NARF ZMAT5 DDX4 GREM2 HLA-DQB2
GSTA4 TEF KITLG MATK OR2B2 LDB1 PTMS RYR1 RFX3 TP53AIP1 PREP FGFR3 STMN4 TNFSF11 CDK3 PRKAG1 ANKRD53 KLHDC3 ASPSCR1 ACE DDX17 LSM14A SAP30BP EIF4ENIF1 SLC6A2
SMUG1 KCNN2 ZNF76 AGER LEPROTL1 NAALAD2 NSFL1C CPN2 LST1 RHOT1 CCR4 FGL1 PCDHGB6 SPARC ASB8 DSC1 CALCOCO1 ICAM5 ADAM2 PITPNM3 UNC119 CDK19 CHMP7 IPCEF1 ALB
CCDC33 UBQLN3 GPR137B RAPGEF4 DTX3 PCMT1 RNGTT FBXO7 AMOT DGCR5 RNASEL SLC35E3 KIF1A ERF CHST1 SLCO2B1 LIG3 KPTN FAM13C NPY4R EDN3 IFNA5 CHGB RAI2 MSTN
RGS12 FOCAD NAG18 LILRB2 NEFH NCAM2 UBASH3A DHTKD1 MTG1 FXYD2 CACNB2 MAB21L2 ARF3 ATP8A1 NDRG3 ADGRB3 S100A1 ADAM15 MYH4 LRRN3 NTS HTR2A VPS16 HOXD12 ACTR6
MOBP HSD17B14 COL21A1 PRAF2 RASL12 H4C13 RPS6KA6 IGF2-AS SGSM3 KCNIP2 THOC5 IPO13 NFX1 POLR2F JRKL EPYC APOBR NPTX1 RAD51D FBXO46 PRPSAP1 SSX2 COL4A6 SLC8A1 GSG1
DMWD SLC26A1 LRRC15 PKDREJ LPL KDELR1 MAF UBE4A IFNA10 DOT1L CSAD MYO3A CLSTN2 THYN1 ZFAND3 MAP1B VENTX PRM2 RFPL2 ST8SIA2 KCNF1 ZNF222 TMEM94 TRAPPC4 SLC18A3
FOXG1 CSNK1D PIGO GPR183 RNF24 TAT POLR2I TIGD6 SIRT7 GJA10 SPTA1 PNRC1 CDADC1 GRAP RAB5B KLRF1 EDDM3B SIRT2 MAST1

Set: HuP-T3
